Organism: Mus musculus
Source: miEAA, GO Annotations indirect mature

microRNAs (4):
- mmu-miR-188-5p
- mmu-miR-3968
- mmu-miR-448-5p
- mmu-miR-694

microRNA set: oxidoreductase activity, acting on NAD(P)H, quinone or similar compound as acceptor (GO:0016655)
